Set: Retrograde Transport, Vesicle Recycling Within Golgi (GO:0000301)
Species: Homo sapiens
Database: Enrichr library GO Biological Process 2026
Set type: genes annotated to a Gene Ontology biological process
Resource: http://www.geneontology.org/

Genes (9):
COG5 COG2 COG8 COG7 GOLGA5 COG1 COG3 COG6 COG4
